mmu-miR-6379
Mus musculus, DIANA-TarBase v9

Targets supported by HITS-CLIP (5):
- Cldn4 (claudin 4)
- Nfil3 (nuclear factor, interleukin 3, regulated)
- Rnf139 (ring finger protein 139)
- Strap (serine/threonine kinase receptor associated protein)
- Tnrc6b (trinucleotide repeat containing 6b)
